farnesylated protein binding
Mus musculus, Gene Ontology annotations

Binding to a farnesylated protein.

Identifier: GO:0001918
Parent terms: is a protein binding
Aspect: molecular function
Evidence codes: IEA electronic annotation; ISO sequence orthology

Genes annotated directly (1):
- Aipl1 (aryl hydrocarbon receptor-interacting protein-like 1): enables, ISO; IEA
